Disease: Familial Thoracic Aortic Aneurysm 10
Species: Homo sapiens
Database: Rat Genome Database disease ontology annotations
Identifier: DOID:9000442
Synonyms: AAT10; AORTIC ANEURYSM, FAMILIAL THORACIC 10; LOX-RELATED CONDITION; LOX-RELATED DISORDER; LOX-RELATED DISORDERS; thoracic aortic aneurysm-10
Parent terms: is a thoracic aortic aneurysm
Evidence codes: IAGP association of genotype and phenotype

Genes annotated directly (2):
- LOX (lysyl oxidase): IAGP from OMIM
- COL5A2 (collagen type V alpha 2 chain): IAGP from ClinVar
